# plasma membrane tubulation

Organism: Gallus gallus
Source: Gene Ontology annotations
Aspect: biological process
Evidence codes: IBA biological aspect of ancestor; IEA electronic annotation

A membrane tubulation process occurring in a plasma membrane.

Genes annotated directly (8):
- BIN2 (bridging integrator 2): involved in, IBA
- BIN3 (bridging integrator 3): involved in, IBA
- FNBP1L (formin binding protein 1 like): involved in, IBA; IEA
- PACSIN1 (protein kinase C and casein kinase substrate in neurons 1): involved in, IEA; IBA
- PACSIN2 (protein kinase C and casein kinase substrate in neurons 2): involved in, IEA; IBA
- PACSIN3 (protein kinase C and casein kinase substrate in neurons 3): involved in, IBA; IEA
- SNX18 (sorting nexin 18): involved in, IBA
- SNX33 (sorting nexin 33): involved in, IBA; IEA

Genes annotated directly: involved in, IEA (4):
LOC107049991, MICALL1, PRKCDBP, WHAMM

Identifier: GO:0097320
Parent terms: is a plasma membrane organization
